Organism: Sus scrofa
Source: miEAA, miRBase Cluster precursor

microRNAs (2):
ssc-mir-193a, ssc-mir-365-2

microRNA set: chr12 45152792 45165117
